SMIM14
Homo sapiens, miEAA, miRTarBase mature

microRNAs (43):
- hsa-miR-1-3p
- hsa-miR-1236-3p
- hsa-miR-1250-3p
- hsa-miR-125a-3p
- hsa-miR-133a-3p
- hsa-miR-153-5p
- hsa-miR-193a-3p
- hsa-miR-193b-3p
- hsa-miR-202-5p
- hsa-miR-3176
- hsa-miR-335-5p
- hsa-miR-337-3p
- hsa-miR-3686
- hsa-miR-3922-3p
- hsa-miR-3934-5p
- hsa-miR-4438
- hsa-miR-4652-3p
- hsa-miR-4735-5p
- hsa-miR-4742-3p
- hsa-miR-4743-3p
- hsa-miR-4763-5p
- hsa-miR-4768-5p
- hsa-miR-4775
- hsa-miR-4794
- hsa-miR-504-5p
- hsa-miR-5696
- hsa-miR-579-3p
- hsa-miR-590-3p
- hsa-miR-6078
- hsa-miR-6504-3p
- hsa-miR-6515-3p
- hsa-miR-664a-5p
- hsa-miR-664b-3p
- hsa-miR-6732-3p
- hsa-miR-6747-3p
- hsa-miR-6807-5p
- hsa-miR-6809-3p
- hsa-miR-6817-3p
- hsa-miR-6833-3p
- hsa-miR-6873-3p
- hsa-miR-7110-3p
- hsa-miR-7151-3p
- hsa-miR-764
